GO0002224 toll like receptor signaling pathway
Mus musculus, miEAA, miRWalk GO mature

microRNAs (12):
mmu-miR-34b-5p mmu-miR-9-5p mmu-miR-15a-5p mmu-miR-301b-3p mmu-miR-30e-5p mmu-miR-7b-5p mmu-miR-425-5p mmu-miR-541-5p mmu-let-7e-5p mmu-miR-340-5p mmu-miR-124-3p mmu-let-7e
